# Vomiting

Organism: Homo sapiens
Source: Harmonizome dataset DisGeNET Gene-Phenotype Associations
Set type: phenotype
Association: gene-phenotype associations curated from genetic association studies
Measurement: genetic association by data aggregation from genome-wide association and other genetic association studies

Forceful ejection of the contents of the stomach through the mouth by means of a series of involuntary spasmic contractions. (Human Phenotype Ontology, HP_0002013)

Genes (299):
LMNA DROSHA S100A8 MMUT NEUROG3 HPRT1 CYP2J2 ACP2 KDR HIBCH NDUFB11 HADH TNFRSF1A UGCG MRPS7 PIK3CA EGFR ALG3 MT-ND3 NDUFV1 CPS1 MPI CPT2 GNRH1 FGL1
NDUFS7 GCDH CAT ALG11 PTK2B PRRT2 ABCB1 SLC12A1 SERPING1 DGUOK RRM1 GCLC CASP9 CDH23 PHGDH ABCC2 OTC B3GAT1 DBT SSR4 PIK3CG SAA1 STAT4 CACNA1A MET
TACR1 AKT1 IFNA2 HMBS ALAD STAT3 PIGY PDE4B ZGLP1 SOX10 PDE4A MECP2 TRPA1 NF1 SMPD1 GPT ACADM NAXD BOLA3 SRY PIK3CD FARSB SAR1B KCNJ11 SLC1A3
PTH MIPEP ETFA HMGCS2 ELP1 PDE4D FOXRED1 ACADL NDUFB10 SPP1 CFH MC4R PIK3CB ARG1 MLYCD STK11 GALC EPHX2 ASPG AVPR2 CYP11B1 ERBB2 SLC22A5 ATP6V0A4 CD160
RELA FOXP3 CCT6A MMACHC BCKDHB ST3GAL5 PRKCB CYP11B2 TCN2 BTD PCCA ASS1 TMEM126B ETFB TNF MARCHF5 ALB TCF21 AP3B1 ALDH18A1 EDNRA CRP HTR3C GAST MT-ND2
SCT POLG ACSF3 CCL28 RARS1 NDUFB3 UCP2 NDUFAF5 CORO7 SLC22A3 CYP2D6 MMAB RNPEP CPOX MAX ACAT1 ERCC4 SCNN1A PCCB NDUFS8 HTR3A FLNA ALDOB NNT PPOX
MMADHC ALPL NDUFS3 PMM2 FFAR2 GSTP1 ALG8 CYP11A1 TRMU NDUFAF2 C1QA MRAP NDUFS6 SMUG1 AGT DLD SCNN1G AVP DBH IL2 TAC1 ADNP GFAP HTR3D GALT
NDUFA1 RRM2B KCNJ1 HFE GLP1R C1R ACTG2 CYP2E1 HPS1 HLCS ACY1 PRKCA SLC25A13 BCKDHA MEN1 NDUFA6 CFI NDUFS1 ERCC2 FLVCR1 ASL MVK OR2AG1 SLC17A5 OPRM1
HMGCL GHSR COA8 DHCR7 MMAA NPY2R PPT1 NDUFS4 MCCC2 GLA FBP1 HLA-DQB1 OPLAH FAAH F12 GCG TYMP TXNRD2 CTNS LEP TIMMDC1 CASR LIPA AQP2 STAR
NR3C2 CD55 TUBB3 SLC12A3 ITK CDH15 NDUFAF1 ETFDH NDUFAF3 UGT1A1 OXCT1 MPV17 APC AIP BRAF RANBP2 DGAT1 IFNG PPM1D GALE MCCC1 NBAS MT-ND1 SUGCT COMT
HLA-DQA1 CD46 CYSLTR1 SLC5A6 NDUFB9 ZFTA IRAK1 MC2R HSD3B2 MMS19 AFP IFNL1 MAPK3 NUBPL ATRX RET SET PYY ESR1 NDUFA11 PRSS1 IVD ACADVL ZEB2 NDUFS2
KMT2E ARSD NDUFV2 LPL HTR3B SLC6A8 SCNN1B STS ABCC8 WAS HNF4A CTNNB1 EHMT1 NDUFAF4 ACAD8 SLC7A7 CYP24A1 HNF1A TP53 NAGS CNR2 MTHFD1 WDHD1 RPL41

Link: https://www.disgenet.org/browser/0/1/0/C0042963
